Relations of Homo sapiens H2BC3 in MSigDB transcription factor motif sets, through Pathway Commons

H2BC3 has its expression controlled by POU2F1; POU3F2; REPIN1; TCF12; TFAP4; ZEB1.